# RPS14

Organism: Homo sapiens
Source: Enrichr library huMAP
Set type: proteins that physically interact with the named protein or belong to its complex
Resource: http://proteincomplexes.org/

Genes (59):
- RPL27 (ribosomal protein L27)
- YBX1 (Y-box binding protein 1)
- RPL36AL (ribosomal protein L36a like)
- RPL37 (ribosomal protein L37)
- G3BP2 (G3BP stress granule assembly factor 2)
- EBNA1BP2 (EBNA1 binding protein 2)
- H1-5 (H1.5 linker histone, cluster member)
- RPL6 (ribosomal protein L6)
- RPL35A (ribosomal protein L35a)
- RPL27A (ribosomal protein L27a)
- RPL34 (ribosomal protein L34)
- RPL10A (ribosomal protein L10a)
- FBL (fibrillarin rRNA 2'-O-methyltransferase)
- RPL3 (ribosomal protein L3)
- RPS5 (ribosomal protein S5)
- RPS15 (ribosomal protein S15)
- SND1 (staphylococcal nuclease and tudor domain containing 1)
- RPL14 (ribosomal protein L14)
- RPS27A (ribosomal protein S27a)
- HNRNPU (heterogeneous nuclear ribonucleoprotein U)
- DDX47 (DEAD-box helicase 47)
- MTHFD1 (methylenetetrahydrofolate dehydrogenase, cyclohydrolase and formyltetrahydrofolate synthetase 1)
- RPL22 (ribosomal protein L22)
- HADHA (hydroxyacyl-CoA dehydrogenase trifunctional multienzyme complex subunit alpha)
- RPS20 (ribosomal protein S20)
- RPL11 (ribosomal protein L11)
- ZNF622 (zinc finger protein 622)
- RPLP2 (ribosomal protein lateral stalk subunit P2)
- TUFM (Tu translation elongation factor, mitochondrial)
- NSUN2 (NOP2/Sun RNA methyltransferase 2)
- RPS7 (ribosomal protein S7)
- FAU (FAU ubiquitin like and ribosomal protein S30 fusion)
- PES1 (pescadillo ribosomal biogenesis factor 1)
- G3BP1 (G3BP stress granule assembly factor 1)
- RPL7 (ribosomal protein L7)
- RPS4X (ribosomal protein S4 X-linked)
- SLC25A6 (solute carrier family 25 member 6)
- RPL30 (ribosomal protein L30)
- TSR1 (TSR1 ribosome maturation factor)
- UBA52 (ubiquitin A-52 residue ribosomal protein fusion product 1)
- MTHFD1L (methylenetetrahydrofolate dehydrogenase (NADP+ dependent) 1 like)
- RPL26 (ribosomal protein L26)
- RPL21 (ribosomal protein L21)
- SLC25A5 (solute carrier family 25 member 5)
- RRBP1 (ribosome binding protein 1)
- SRP14 (signal recognition particle 14)
- RPS3A (ribosomal protein S3A)
- RPS25 (ribosomal protein S25)
- RPS17 (ribosomal protein S17)
- RPS9 (ribosomal protein S9)
- ATP5F1C (ATP synthase F1 subunit gamma)
- RPL10 (ribosomal protein L10)
- RPS3 (ribosomal protein S3)
- HNRNPC (heterogeneous nuclear ribonucleoprotein C)
- RPS27 (ribosomal protein S27)
- RPS15A (ribosomal protein S15a)
- RPL23A (ribosomal protein L23a)
- RPL13 (ribosomal protein L13)
- RPS8 (ribosomal protein S8)
